# positive regulation of neuron differentiation

Organism: Danio rerio
Source: Gene Ontology annotations
Aspect: biological process
Evidence codes: IBA biological aspect of ancestor; IEA electronic annotation; IGI genetic interaction; IMP mutant phenotype; ISS sequence or structural similarity

Any process that activates or increases the frequency, rate or extent of neuron differentiation.

Genes annotated directly (6):
- si:ch211-194k22.8 (si:ch211-194k22.8): involved in, IEA
- zc4h2 (zinc finger, C4H2 domain containing): involved in, IMP PMID:26056227; IBA
- brinp2 (BMP/retinoic acid inducible neural specific 2): involved in, IEA
- fgf3 (fibroblast growth factor 3): acts upstream of or within, IGI with bmp2b PMID:15262889; IMP PMID:15262889
- brinp3b (BMP/retinoic acid inducible neural specific 3b): involved in, IEA
- gdpd5b (glycerophosphodiester phosphodiesterase domain containing 5b): involved in, IBA

Genes annotated directly: involved in, ISS (4):
- ascl1a (achaete-scute family bHLH transcription factor 1a)
- ascl1b (achaete-scute family bHLH transcription factor 1b)
- impact (impact RWD domain protein)
- neurog1 (neurogenin 1)

Further genes annotated to more specific terms (3):
- dlx1a (distal-less homeobox 1a)
- dlx2a (distal-less homeobox 2a)
- per1b (period circadian clock 1b)

Identifier: GO:0045666
Synonyms: up regulation of neuron differentiation; up-regulation of neuron differentiation; upregulation of neuron differentiation
Parent terms: is a positive regulation of cell differentiation; is a regulation of neuron differentiation
Regulates: positively regulates neuron differentiation
Child terms with annotated genes: positive regulation of amacrine cell differentiation (2); positive regulation of dopaminergic neuron differentiation (1)
